Gene set: PMC8948606-7488708.f2.docx-6-TERF1 TERF1
Species: Homo sapiens
Database: Enrichr library Rummagene transcription factors
Study: PMC8948606
Set type: gene sets mined from supplementary tables of open-access papers
Resource: https://rummagene.com/

Genes (243):
AEBP2, AFF1, AFF3, ARID3B, ARID5B, ARNT, ARNT2, ARX, ASCL1, ATF6B, BARX1, BATF, BCL6, BCL6B, BNC2, CAMTA1, CAMTA2, CCDC169-SOHLH2, CREB3, CSDC2, CTCFL, CUX2, DBP, DDIT3, DMRTC1,
DMRTC1B, DMTF1, E4F1, ELF2, ELK3, EMX2, ESRRA, ETV4, ETV6, FERD3L, FEV, FOS, FOXA1, FOXB2, FOXD1, FOXD3, FOXD4, FOXD4L1, FOXD4L3, FOXD4L4, FOXD4L5, FOXD4L6, FOXO4, FOXP3, FOXS1,
GATA6, GCM1, GLIS3, GSC2, GTF2IRD2, GTF2IRD2B, HES1, HEYL, HIVEP2, HLX, HMGB4, HOPX, HOXA10, HOXA2, HOXC13, HOXC6, HOXC9, HOXD1, HOXD11, HOXD4, HSF5, IKZF2, IRF1, IRX3, ISL1,
JDP2, JUN, KLF10, KLF12, KLF16, KLF2, KLF3, KLF4, KLF5, LEF1, LHX3, LHX5, LHX9, LIN28B, LMX1B, LRRFIP2, MAEL, MBD1, MEF2C, MIER1, MIS18BP1, MNX1, MTA1, MTA3, MYCL,
MYCLP1, MYCN, MYF5, MYOG, NCOR2, NFATC3, NFATC4, NFE2L1, NFE2L3, NFIL3, NFX1, NFYB, NKX2-5, NKX3-1, NKX6-3, NOTO, NR1H2, NR1H3, NR1H4, NR6A1, NRF1, NRL, NSD2, ONECUT1, ONECUT3,
OTP, PAX2, PBX4, PEG3, PIAS1, PITX2, PITX3, POU2F2, POU4F1, POU4F3, POU5F1, POU5F1B, PRDM16, RARB, RCOR2, RCOR3, REL, RFX2, RXRG, SALL4, SMARCC1, SNAI1, SNAPC4, SOHLH1, SOHLH2,
SOX11, SOX4, SOX6, SOX8, SP5, SP9, SPI1, SREBF1, SREBF2, STAT2, STAT3, TAL2, TCF7L2, TEAD1, TFAP2B, TFEC, THAP7, THRB, TOX4, TRERF1, TSC22D3, UBTFL1, UBTFL6, USF2, VDR,
ZBTB16, ZBTB22, ZBTB34, ZBTB44, ZFAT, ZFHX3, ZFP28, ZFP3, ZFP90, ZIC3, ZKSCAN3, ZKSCAN4, ZKSCAN5, ZKSCAN7, ZKSCAN8, ZNF124, ZNF136, ZNF148, ZNF160, ZNF169, ZNF18, ZNF205, ZNF212, ZNF23, ZNF248,
ZNF251, ZNF267, ZNF281, ZNF316, ZNF32, ZNF322, ZNF324, ZNF324B, ZNF347, ZNF35, ZNF354A, ZNF354B, ZNF358, ZNF382, ZNF408, ZNF444, ZNF473, ZNF496, ZNF507, ZNF526, ZNF551, ZNF575, ZNF597, ZNF605, ZNF606,
ZNF652, ZNF665, ZNF668, ZNF670, ZNF707, ZNF775, ZNF790, ZNF800, ZNF836, ZNF841, ZNF852, ZNF865, ZNF878, ZNF880, ZSCAN5A, ZSCAN5B, ZSCAN5C, ZSCAN5DP
